# response to aldosterone

Organism: Gallus gallus
Source: Gene Ontology annotations
Aspect: biological process
Evidence codes: IEA electronic annotation

Any process that results in a change in state or activity of a cell or an organism (in terms of movement, secretion, enzyme production, gene expression, etc.) as a result of an aldosterone stimulus.

Genes annotated directly (3):
- SLC12A3 (solute carrier family 12 member 3): involved in, IEA
- STK39 (serine/threonine kinase 39): involved in, IEA
- WNK4 (WNK lysine deficient protein kinase 4): involved in, IEA

Further genes annotated to more specific terms (1):
NR3C1

Identifier: GO:1904044
Parent terms: is a response to mineralocorticoid; is a response to alcohol; is a response to ketone
Child terms with annotated genes: cellular response to aldosterone (1)
